Gene set: 20158880-ST-b
Species: Homo sapiens
Database: Harmonizome dataset GeneSigDB Published Gene Signatures
Study: PMID:20158880
Link: http://genesigdb.org/genesigdb/signaturedetail.jsp?signatureId=20158880-ST-b
Set type: PubMedID
Association: gene-PubMedID associations by PubMedID of publication reporting gene signature
Measurement: association by data aggregation

Genes (9):
- FOXN1 (forkhead box N1)
- VMA12 (vacuolar ATPase assembly factor VMA12)
- VTN (vitronectin)
- IFT20 (intraflagellar transport 20)
- SARM1 (sterile alpha and TIR motif containing 1)
- SLC13A2 (solute carrier family 13 member 2)
- TNFAIP1 (TNF alpha induced protein 1)
- TMEM97 (transmembrane protein 97)
- POLDIP2 (DNA polymerase delta interacting protein 2)
